# regulation of activated T cell proliferation

Organism: Sus scrofa
Source: Gene Ontology annotations
Aspect: biological process
Evidence codes: IEA electronic annotation

Any process that modulates the frequency, rate or extent of activated T cell proliferation.

Genes annotated directly (1):
- RIPK3 (receptor interacting serine/threonine kinase 3): involved in, IEA

Further genes annotated to more specific terms (20):
AGER, CD24, CD274, HHLA2, ICOSLG, IGF2, IGFBP2, IL12B, IL18, IL23A, IL2RA, LAPTM5, PRKAR1A, RC3H1, SCRIB, SLAMF1, STAT5A, STAT5B, TMIGD2, TNFSF9

Identifier: GO:0046006
Synonyms: regulation of activated T lymphocyte proliferation; regulation of activated T-cell proliferation; regulation of activated T-lymphocyte proliferation
Parent terms: is a regulation of T cell proliferation
Regulates: regulates activated T cell proliferation
Child terms with annotated genes: positive regulation of activated T cell proliferation (15); negative regulation of activated T cell proliferation (5)
